Organism: Caenorhabditis elegans
Source: Gene Ontology annotations
Aspect: cellular component
Evidence codes: IBA biological aspect of ancestor

Genes annotated directly (2):
- asna-1 (ATPase asna-1): part of, IBA
- wrb-1 (Guided entry of tail-anchored proteins factor 1): part of, IBA

GO term: GET complex
An endoplasmic reticulum protein-containing complex that is conserved in eukaryotics and that mediates the insertion of tail-anchored proteins into the ER membrane. In yeast, includes Get1p, Get2p and Get3p proteins.
Identifier: GO:0043529
Parent terms: is a endoplasmic reticulum protein-containing complex
